Ovis aries: curated Gene Ontology annotations (part 3 of 7)
Source: UniProt-GOA
Evidence codes: EXP inferred from experiment; IDA direct assay; IEP expression pattern; IMP mutant phenotype; IPI physical interaction; ISA sequence alignment; ISS sequence or structural similarity; NAS non-traceable author statement; ND no data; TAS traceable author statement

heat shock protein binding (molecular function, GO:0031072)
- ZFP36: enables, ISS

heme binding (molecular function, GO:0020037)
- PTGS1: enables, IDA PMID:11318639; enables, IDA PMID:8121489
- CYP11A1: enables, ISS
- CYP17A1: enables, ISS
- SDHD: enables, ISS
- PTGS2: enables, ISS

heparan sulfate proteoglycan binding (molecular function, GO:0043395)
- LPL: enables, ISS
- APOE: enables, ISS

heparin binding (molecular function, GO:0008201)
- LPL: enables, ISS
- APOE: enables, ISS
- FGF-10: enables, ISS
- FGF1: enables, ISS
- CXCL8 (Interleukin-8): enables, ISS
- PF4: enables, ISS

histone H1-4S35 kinase activity (molecular function, GO:0140198)
- PRKACA: enables, ISS

hormone activity (molecular function, GO:0005179)
- AdipoQ: enables, ISS
- SCT: enables, ISS
- GHRL: enables, ISS
- IAPP: enables, ISS
- PTHLH: enables, ISS

hyaluronic acid binding (molecular function, GO:0005540)
- HYAL2: enables, ISS

hyaluronoglucuronidase activity (molecular function, GO:0033906)
- HYAL2: enables, ISS

hyalurononglucosaminidase activity (molecular function, GO:0004415)
- HYAL2: enables, ISS

hydroxytrimethyllysine aldolase activity (molecular function, GO:0120567)
- SHMT1: enables, ISS

identical protein binding (molecular function, GO:0042802)
- APOE: enables, ISS
- MSTN: enables, ISS
- DEFB1: enables, ISS
- PRNP: enables, IPI with UniProtKB:P23907 PMID:17442756
- CD247: enables, ISA PMID:9469409
- NNT (NAD(P) transhydrogenase, mitochondrial): enables, IPI with UniProtKB:W5PFI3 PMID:31462775
- TGF-beta 3: enables, ISS
- TGFB3: enables, ISS
- FBP1: enables, ISS

insulin-like growth factor I binding (molecular function, GO:0031994)
- IGFBP2: enables, ISS

insulin-like growth factor II binding (molecular function, GO:0031995)
- IGFBP2: enables, ISS

insulin-like growth factor binding (molecular function, GO:0005520)
- m6p/igf2r: enables, ISS

insulin-like growth factor receptor binding (molecular function, GO:0005159)
- INS: enables, ISS
- IGF1: enables, ISS
- YWHAG: enables, ISS

integrin binding (molecular function, GO:0005178)
- SELP: enables, ISS
- IL1B: enables, ISS
- SPP1: enables, ISS
- FGF2: enables, ISS
- FGF1: enables, ISS
- IGF2: enables, ISS

integrin binding involved in cell-matrix adhesion (molecular function, GO:0098640)
- ITGB1: enables, ISS

interleukin-10 receptor binding (molecular function, GO:0005141)
- IL10: enables, NAS PMID:7622047

interleukin-12 alpha subunit binding (molecular function, GO:0042164)
- IL12B: enables, IPI with UniProtKB:E7ENE1 PMID:11023671; enables, IPI with UniProtKB:Q9TU27 PMID:11023671; enables, IPI with UniProtKB:P29459 PMID:11023671

interleukin-12 beta subunit binding (molecular function, GO:0042163)
- IL12A: enables, IPI with UniProtKB:P29460 PMID:11023671; enables, IPI with UniProtKB:P68220 PMID:11023671

interleukin-8 receptor binding (molecular function, GO:0005153)
- CXCL8: enables, ISS

intracellularly ATP-gated chloride channel activity (molecular function, GO:0005260)
- CFTR: enables, ISS

intracellularly cGMP-activated cation channel activity (molecular function, GO:0005223)
- AQP1: enables, ISS

iron ion binding (molecular function, GO:0005506)
- FTL: enables, ISS
- SCD: enables, ISS

iron ion transmembrane transporter activity (molecular function, GO:0005381)
- SLC11A1: enables, ISS

isocitrate dehydrogenase (NADP+) activity (molecular function, GO:0004450)
- IDH1 (Isocitrate dehydrogenase [NADP] cytoplasmic): enables, ISS

lactase activity (molecular function, GO:0000016)
- LCT: enables, ISS

lamin binding (molecular function, GO:0005521)
- SHMT1: enables, ISS

ligand-gated sodium channel activity (molecular function, GO:0015280)
- SCNN1B: contributes to, ISS

lipid antigen binding (molecular function, GO:0030882)
- CD1D: enables, ISS

lipoprotein lipase activity (molecular function, GO:0004465)
- LPL: enables, ISS

lipoprotein particle binding (molecular function, GO:0071813)
- LPL: enables, ISS

long-chain fatty acid binding (molecular function, GO:0036041)
- UCP1: enables, ISS

low-density lipoprotein particle receptor binding (molecular function, GO:0050750)
- APOE: enables, ISS

luteinizing hormone receptor activity (molecular function, GO:0004964)
- LHCGR: enables, ISS

lysophosphatidic acid receptor activity (molecular function, GO:0070915)
- LPAR1: enables, ISS

mRNA 3'-UTR AU-rich region binding (molecular function, GO:0035925)
- ZFP36: enables, ISS

mRNA 3'-UTR binding (molecular function, GO:0003730)
- ZFP36: enables, ISS

mRNA binding (molecular function, GO:0003729)
- NUDT16: enables, ISS
- ZFP36: enables, ISS

magnesium ion binding (molecular function, GO:0000287)
- CIB2: enables, ISS
- NUDT16: enables, ISS
- IDH1: enables, ISS
- CIB4: enables, ISS

magnesium ion transmembrane transporter activity (molecular function, GO:0015095)
- SLC11A1: enables, ISS

manganese ion binding (molecular function, GO:0030145)
- NUDT16: enables, ISS

manganese ion transmembrane transporter activity (molecular function, GO:0005384)
- SLC11A1: enables, ISS

melanocyte-stimulating hormone receptor activity (molecular function, GO:0004980)
- MC5R: enables, ISS

metal cation:proton antiporter activity (molecular function, GO:0051139)
- SLC11A1: enables, ISS

metal ion binding (molecular function, GO:0046872)
- FBP1: enables, ISS

metallodipeptidase activity (molecular function, GO:0070573)
- DPEP1: enables, ISS

metalloendopeptidase inhibitor activity (molecular function, GO:0008191)
- TIMP1: enables, ISS

metalloexopeptidase activity (molecular function, GO:0008235)
- NUDT16: enables, ISS

microtubule binding (molecular function, GO:0008017)
- PrP (Major prion protein): enables, ISS
- PRNP: enables, ISS
- prp (Major prion protein): enables, ISS
- prP (Major prion protein): enables, ISS
- GAPDH: enables, ISS

modified amino acid binding (molecular function, GO:0072341)
- DPEP1: enables, ISS

molecular adaptor activity (molecular function, GO:0060090)
- CAPN3: enables, ISS
- B5AFM5: enables, ISS

molecular condensate scaffold activity (molecular function, GO:0140693)
- TP53: enables, ISS

monoamine oxidase activity (molecular function, GO:0097621)
- MAOA: enables, ISS

monooxygenase activity (molecular function, GO:0004497)
- CYP3A24 (Cytochrome P450 3A24): enables, ISS

monosaccharide binding (molecular function, GO:0048029)
- FBP1: enables, ISS

neuropeptide hormone activity (molecular function, GO:0005184)
- VIP (Vasoactive intestinal peptide): enables, ISS
- ADCYAP1 (Pituitary adenylate cyclase-activating polypeptide): enables, ISS

nitric oxide transmembrane transporter activity (molecular function, GO:0030184)
- AQP1: enables, ISS

nitric-oxide synthase activity (molecular function, GO:0004517)
- NOS3 (Nitric oxide synthase 3): enables, ISS
- NOS1 (Nitric oxide synthase 1): enables, ISS

nitrite reductase activity (molecular function, GO:0098809)
- MB: enables, ISS

norepinephrine binding (molecular function, GO:0051380)
- ADRB3: contributes to, ISS

nuclear receptor activity (molecular function, GO:0004879)
- THRA: enables, ISS
- NR3C1: enables, ISS
- THRB (Thyroid hormone receptor beta): enables, ISS

oligosaccharide binding (molecular function, GO:0070492)
- SELP: enables, ISS

ornithine carbamoyltransferase activity (molecular function, GO:0004585)
- OTC: enables, EXP PMID:14527149

oxidative phosphorylation uncoupler activity (molecular function, GO:0017077)
- UCP1: enables, ISS

oxidoreductase activity (molecular function, GO:0016491)
- SCD: enables, ISS

oxidoreductase activity, acting on metal ions, oxygen as acceptor (molecular function, GO:0016724)
- CP: enables, ISS

oxidoreductase activity, acting on paired donors, with incorporation or reduction of molecular oxygen, reduced flavin or flavoprotein as one donor, and incorporation of one atom of oxygen (molecular function, GO:0016712)
- CYP1A1: enables, ISS

oxygen carrier activity (molecular function, GO:0005344)
- MB: enables, ISS

oxysterol binding (molecular function, GO:0008142)
- CAV1: enables, ISS

oxytocin receptor activity (molecular function, GO:0004990)
- OXTR: enables, ISS

palmitoyl-(protein) hydrolase activity (molecular function, GO:0008474)
- CLN5: enables, ISS

pattern recognition receptor activity (molecular function, GO:0038187)
- TLR9: enables, ISS

peptidase activity (molecular function, GO:0008233)
- CAPN3: enables, ISS
- B5AFM5: enables, ISS

peptidase inhibitor activity (molecular function, GO:0030414)
- P21814 (Uterine milk protein): enables, IDA PMID:8942989

peptide binding (molecular function, GO:0042277)
- CRHBP: enables, ISS

peptide hormone receptor binding (molecular function, GO:0051428)
- ADCYAP1: enables, ISS
- PTHLH: enables, ISS

peptidyl-cysteine S-nitrosylase activity (molecular function, GO:0035605)
- GAPDH: enables, ISS

peroxidase activity (molecular function, GO:0004601)
- MB: enables, ISS

peroxidase inhibitor activity (molecular function, GO:0036479)
- CP: enables, ISS

phenylpyruvate tautomerase activity (molecular function, GO:0050178)
- MIF: enables, ISS

phenylserine aldolase activity (molecular function, GO:0050179)
- SHMT1: enables, EXP PMID:921938

phlorizin hydrolase activity (molecular function, GO:0140749)
- LCT: enables, ISS

phosphatidylinositol-3,4,5-trisphosphate binding (molecular function, GO:0005547)
- MAPKAP1: enables, ISS

phosphogluconate dehydrogenase (decarboxylating) activity (molecular function, GO:0004616)
- PGD (6-phosphogluconate dehydrogenase, decarboxylating): enables, IDA PMID:3699023

phospholipase D activator activity (molecular function, GO:1990583)
- ARL1: enables, ISS

phospholipid-hydroperoxide glutathione peroxidase activity (molecular function, GO:0047066)
- CP: enables, ISS

phosphorylation-dependent protein binding (molecular function, GO:0140031)
- YWHAG: enables, ISS

phosphoserine residue binding (molecular function, GO:0050815)
- SFN: enables, ISS
- YWHAZ: enables, ISS

pituitary adenylate cyclase activating polypeptide activity (molecular function, GO:0016521)
- ADCYAP1: enables, IDA PMID:9603988

platelet-derived growth factor receptor binding (molecular function, GO:0005161)
- PDGFB: enables, ISS

potassium channel activity (molecular function, GO:0005267)
- AQP1: enables, ISS

primary methylamine oxidase activity (molecular function, GO:0008131)
- MAOA: enables, ISS

prolactin receptor binding (molecular function, GO:0005148)
- PRL: enables, IDA PMID:6303755; enables, IDA PMID:10890569; enables, IMP PMID:11165044
- CSH (Chorionic somatomammotropin hormone): enables, IDA PMID:10890569
- PL (Placental lactogen): enables, IDA PMID:10890569

promoter-specific chromatin binding (molecular function, GO:1990841)
- TP53: enables, ISS
- MYOD1: enables, ISS

prostaglandin-D synthase activity (molecular function, GO:0004667)
- PTGDS: enables, ISS

prostaglandin-endoperoxide synthase activity (molecular function, GO:0004666)
- PTGS1: enables, IMP PMID:11318639
- PTGS2: enables, ISS

protein binding (molecular function, GO:0005515)
- LPL: enables, IPI with UniProtKB:Q9D1N2 PMID:17403372
- AANAT: enables, IPI with UniProtKB:P63104 PMID:11336675
- TGFB1: enables, ISS
- CTSL: enables, IPI with UniProtKB:P28325 PMID:8083219
- PRNP: enables, IPI with UniProtKB:P04156 PMID:22285492
- P68240 (Hemoglobin subunit alpha-1/2): enables, IPI with UniProtKB:P03129 PMID:12072504
- GJA8: enables, IPI with UniProtKB:Q9TU17 PMID:30542154
- CRH: enables, IPI with UniProtKB:Q60571 PMID:12895416
- MX1: enables, IPI with UniProtKB:P69893 PMID:20584010
- GJA3: enables, IPI with UniProtKB:P55917 PMID:30542154
- CD3G (T-cell surface glycoprotein CD3 gamma chain): enables, ISS

protein heterodimerization activity (molecular function, GO:0046982)
- KRT25: enables, ISS
- IL12A: enables, IPI with UniProtKB:P68220 PMID:11023671; enables, IPI with UniProtKB:P29460 PMID:11023671
- IL12B: enables, IPI with UniProtKB:E9PGR3 PMID:11023671; enables, IPI with UniProtKB:E7ENE1 PMID:11023671; enables, IPI with UniProtKB:O60595 PMID:11023671
- ITGB1: enables, ISS

protein homodimerization activity (molecular function, GO:0042803)
- CIB2: enables, ISS
- PTGS1: enables, IDA PMID:8121489
- NUDT16: enables, ISS
- INHBB: enables, ISS
- CRYAB: enables, ISS
- CLN6: enables, ISS
- CD247: enables, ISS
- TGFB2: enables, ISS
- PDGFB: enables, ISS
- TLR9: enables, ISS

protein kinase C binding (molecular function, GO:0005080)
- SQSTM1: enables, ISS

protein kinase activator activity (molecular function, GO:0030295)
- MT3: enables, ISS

protein kinase activity (molecular function, GO:0004672)
- CSNK1A1: enables, ISS

protein kinase inhibitor activity (molecular function, GO:0004860)
- YWHAB: enables, ISS

protein sequestering activity (molecular function, GO:0140311)
- SFN: enables, ISS
- YWHAZ: enables, ISS
- CLU: enables, ISS
- CD59: enables, ISS
- YWHAG: enables, ISS

protein serine kinase activity (molecular function, GO:0106310)
- PRKACA: enables, ISS

protein serine/threonine kinase activity (molecular function, GO:0004674)
- PRKACA: enables, ISS
- CSNK1A1: enables, ISS

protein tyrosine kinase activator activity (molecular function, GO:0030296)
- GHRL: enables, ISS

protein-arginine deiminase activity (molecular function, GO:0004668)
- PADI3: enables, ISS

protein-containing complex binding (molecular function, GO:0044877)
- TSHR: enables, ISS
- MYC: enables, ISS

protein-macromolecule adaptor activity (molecular function, GO:0030674)
- CD3E: enables, ISS
- CD247: enables, ISS

proton channel activity (molecular function, GO:0015252)
- MT-ATP6: enables, ISS
- ATP5MC1: enables, ISS

pyridoxal kinase activity (molecular function, GO:0008478)
- PDXK (Pyridoxal kinase): enables, ISS

pyridoxal phosphate binding (molecular function, GO:0030170)
- SHMT1: enables, ISS

receptor ligand activity (molecular function, GO:0048018)
- IAPP: enables, ISS

receptor signaling protein tyrosine kinase inhibitor activity (molecular function, GO:0030294)
- HYAL2: enables, ISS

retinal dehydrogenase (NAD+) activity (molecular function, GO:0001758)
- ALDH1A1: enables, ISS

retinoid binding (molecular function, GO:0005501)
- PTGDS: enables, ISS

sequence-specific DNA binding (molecular function, GO:0043565)
- ESR1: enables, ISS
- D3U1G0: enables, ISS
- ZGPAT: enables, ISS

serine-type endopeptidase activity (molecular function, GO:0004252)
- ACR: enables, ISS

serine-type endopeptidase inhibitor activity (molecular function, GO:0004867)
- SLPI: enables, ISS

serine-type peptidase activity (molecular function, GO:0008236)
- ACR: enables, IDA PMID:12782300; enables, ISS

siRNA binding (molecular function, GO:0035197)
- TLR9: enables, ISS

sialic acid binding (molecular function, GO:0033691)
- AdipoQ: enables, ISS

sialic acid:proton symporter activity (molecular function, GO:0015538)
- SLC17A5: enables, ISS

signaling receptor activity (molecular function, GO:0038023)
- TSHR: enables, ISS

signaling receptor binding (molecular function, GO:0005102)
- AdipoQ: enables, ISS
- NPPC (C-type natriuretic peptide): enables, ISS
- TGFB2: enables, ISS

single-stranded DNA binding (molecular function, GO:0003697)
- Q9MYX6: enables, ISS

snoRNA binding (molecular function, GO:0030515)
- NUDT16: enables, ISS

sodium channel activity (molecular function, GO:0005272)
- SCNN1B: contributes to, ISS

sodium ion binding (molecular function, GO:0031402)
- CAPN3: enables, ISS
- B5AFM5: enables, ISS

sodium:phosphate symporter activity (molecular function, GO:0005436)
- SLC34A1: enables, ISS

stearoyl-CoA 9-desaturase activity (molecular function, GO:0004768)
- SCD: enables, ISS; enables, IDA (occurs in mammary gland) PMID:24315322

steroid 17-alpha-monooxygenase activity (molecular function, GO:0004508)
- CYP17A1: enables, ISS

steroid binding (molecular function, GO:0005496)
- ESR1: enables, ISS
- SERPINA6 (Corticosteroid-binding globulin): enables, ISS
- NR3C1: enables, ISS
- ESR2: enables, ISS

steroid hormone binding (molecular function, GO:1990239)
- NR3C1: enables, ISS

structural constituent of muscle (molecular function, GO:0008307)
- CAPN3: enables, ISS
- B5AFM5: enables, ISS

structural constituent of ribosome (molecular function, GO:0003735)
- RPL10: enables, ISS

sulfate transmembrane transporter activity (molecular function, GO:0015116)
- SLC26A2: enables, ISS

supercoiled DNA binding (molecular function, GO:0097100)
- PSIP1: enables, ISS

superoxide dismutase activity (molecular function, GO:0004784)
- SOD1: enables, ISS

superoxide-generating NADPH oxidase activator activity (molecular function, GO:0016176)
- PDGFB: enables, ISS

threonine aldolase activity (molecular function, GO:0004793)
- SHMT1: enables, ISS

thyroid hormone binding (molecular function, GO:0070324)
- THRA: enables, ISS
- THRB: enables, ISS

thyroid-stimulating hormone receptor activity (molecular function, GO:0004996)
- TSHR: enables, ISS

thyroxine 5-deiodinase activity (molecular function, GO:0033798)
- DIO3: enables, ISS

titin binding (molecular function, GO:0031432)
- CAPN3: enables, ISS
- B5AFM5: enables, ISS

transcription cis-regulatory region binding (molecular function, GO:0000976)
- SOX2: enables, ISS
- TFAP2A: enables, ISS
- pax2: enables, ISS

transcription coactivator activity (molecular function, GO:0003713)
- PSIP1: enables, ISS

transcription corepressor binding (molecular function, GO:0001222)
- NR1D1: enables, ISS

transforming growth factor beta binding (molecular function, GO:0050431)
- Q6R4A5 (ZP domain-containing protein): enables, ISS
- TGF-beta 3: enables, ISS
- TGFB3: enables, ISS

transforming growth factor beta receptor binding (molecular function, GO:0005160)
- TGFB2: enables, ISS

translation regulator activity (molecular function, GO:0045182)
- RPL10: enables, ISS

transmembrane monodehydroascorbate reductase activity (molecular function, GO:0140575)
- CYB561: enables, ISS

transmembrane receptor protein serine/threonine kinase activity (molecular function, GO:0004675)
- ACVR2A: enables, ISS

transmembrane signaling receptor activity (molecular function, GO:0004888)
- CD3G: enables, ISS

transmembrane transporter activity (molecular function, GO:0022857)
- UCP1: enables, IDA PMID:26038550
- AQP1: enables, ISS

triacylglycerol lipase activity (molecular function, GO:0004806)
- LPL: enables, ISS

tubulin binding (molecular function, GO:0015631)
- PrP: enables, ISS
- PRNP: enables, ISS
- prp: enables, ISS
- prP: enables, ISS

type 1 vasoactive intestinal polypeptide receptor binding (molecular function, GO:0031891)
- VIP: enables, ISS
- ADCYAP1: enables, ISS

type 2 vasoactive intestinal polypeptide receptor binding (molecular function, GO:0031892)
- ADCYAP1: enables, ISS

type I interferon binding (molecular function, GO:0019962)
- IFNAR1: enables, ISS

type I interferon receptor activity (molecular function, GO:0004905)
- IFNAR2: enables, ISS
- IFNAR1: enables, ISS

type I transforming growth factor beta receptor binding (molecular function, GO:0034713)
- TGFB1: enables, ISS
- TGF-beta 3: enables, ISS
- TGFB3: enables, ISS

type II transforming growth factor beta receptor binding (molecular function, GO:0005114)
- TGFB1: enables, ISS
- TGF-beta 3: enables, ISS
- TGFB2: enables, ISS
- TGFB3: enables, ISS

type III transforming growth factor beta receptor binding (molecular function, GO:0034714)
- TGFB1: enables, ISS
- TGF-beta 3: enables, ISS
- TGFB2: enables, ISS
- TGFB3: enables, ISS

ubiquinone binding (molecular function, GO:0048039)
- SDHD: enables, ISS

ubiquitin binding (molecular function, GO:0043130)
- SQSTM1: enables, ISS

unmethylated CpG binding (molecular function, GO:0045322)
- TLR9: enables, ISS

urea channel activity (molecular function, GO:0015265)
- SLC14A1: enables, ISS

urea transmembrane transporter activity (molecular function, GO:0015204)
- SLC14A1: enables, ISS

uroporphyrinogen decarboxylase activity (molecular function, GO:0004853)
- UROD (Uroporphyrinogen decarboxylase): enables, ISS

very-long-chain (3R)-3-hydroxyacyl-CoA dehydratase activity (molecular function, GO:0102158)
- HACD1: enables, ISS

virus receptor activity (molecular function, GO:0001618)
- HYAL2: enables, ISS

voltage-gated channel activity (molecular function, GO:0022832)
- VDAC1: enables, IDA (has input chloride; has input sodium(1+); has input L-glutamate(1-); has input dopaminium(1+); has input acetylcholine) PMID:15254371

voltage-gated monoatomic ion channel activity (molecular function, GO:0005244)
- VDAC1: enables, ISS; enables, ISS (has input chloride; has input potassium(1+))

water channel activity (molecular function, GO:0015250)
- AQP2: enables, ISS
- AQP5: enables, ISS
- AQP1: enables, ISS
- MIP: enables, ISS

water transmembrane transporter activity (molecular function, GO:0005372)
- AQP1: enables, ISS
- SLC5A1: enables, ISS

zinc ion binding (molecular function, GO:0008270)
- TES: enables, ISS
- MT2A: enables, ISS
- MT1B: enables, ISS
- MT3: enables, ISS
- MT1A: enables, ISS
- DPEP1: enables, ISS
- MT1C: enables, ISS
- SORD: enables, IDA PMID:18074158

zinc:proton antiporter activity (molecular function, GO:0140826)
- SLC11A1: enables, ISS

2-oxoglutarate metabolic process (biological process, GO:0006103)
- IDH1: involved in, ISS

3'-UTR-mediated mRNA destabilization (biological process, GO:0061158)
- ZFP36: involved in, ISS

3'-UTR-mediated mRNA stabilization (biological process, GO:0070935)
- ZFP36: involved in, ISS

ATP biosynthetic process (biological process, GO:0006754)
- TGFB1: involved in, ISS

BMP signaling pathway (biological process, GO:0030509)
- ACVR2A: involved in, ISS

C21-steroid hormone biosynthetic process (biological process, GO:0006700)
- CYP11A1: involved in, ISS

CD4-positive, alpha-beta T cell lineage commitment (biological process, GO:0043373)
- CTSL: involved in, ISS

CXCL12-activated CXCR4 signaling pathway (biological process, GO:0038160)
- CXCR4: involved in, ISS

D-glucose transmembrane transport (biological process, GO:1904659)
- SLC2A1: involved in, ISS
- SLC2A3: involved in, ISS

D-sorbitol catabolic process (biological process, GO:0006062)
- SORD: involved in, TAS PMID:15649778

DNA catabolic process (biological process, GO:0006308)
- DNASE1: involved in, ISS PMID:29191910

DNA damage response (biological process, GO:0006974)
- TP53: involved in, ISS
- MYC: involved in, ISS

ERK1 and ERK2 cascade (biological process, GO:0070371)
- FGF-10: involved in, ISS

G protein-coupled opsin signaling pathway (biological process, GO:0016056)
- RHO: involved in, ISS

G protein-coupled receptor signaling pathway (biological process, GO:0007186)
- FSHB: involved in, ISS
- FSHR: involved in, ISS
- CGA: involved in, ISS

G1/S transition of mitotic cell cycle (biological process, GO:0000082)
- MYC: involved in, ISS

GABA shunt (biological process, GO:0006540)
- ALDH1A1: involved in, ISS

Golgi organization (biological process, GO:0007030)
- ARL1: involved in, ISS

L-alanine transport (biological process, GO:0015808)
- SFXN1: involved in, ISS

L-serine metabolic process (biological process, GO:0006563)
- SHMT1: involved in, IDA PMID:7607226; involved in, ISS

L-serine transport (biological process, GO:0015825)
- SFXN1: involved in, ISS

MAPK cascade (biological process, GO:0000165)
- MYC: involved in, ISS
- YWHAE: involved in, ISS
- ZFP36: involved in, ISS

N-terminal protein amino acid acetylation (biological process, GO:0006474)
- AANAT: involved in, ISS

NAD-cap decapping (biological process, GO:0110155)
- NUDT16: involved in, ISS

T cell costimulation (biological process, GO:0031295)
- CAV1: involved in, ISS

T cell differentiation (biological process, GO:0030217)
- LEP: involved in, ISS
- CD4 (T-cell surface glycoprotein CD4): involved in, ISS PMID:1533274

T cell homeostasis (biological process, GO:0043029)
- STAT5A: involved in, ISS

T cell receptor signaling pathway (biological process, GO:0050852)
- CD3E: involved in, ISS
- CD247: involved in, ISS; involved in, ISA PMID:9469409

T cell selection (biological process, GO:0045058)
- CD4: involved in, ISS PMID:9551897

T-helper 17 cell lineage commitment (biological process, GO:0072540)
- IL6: involved in, ISS

TORC2 signaling (biological process, GO:0038203)
- MAPKAP1: involved in, ISS

absorption of visible light (biological process, GO:0016038)
- RHO: involved in, ISS

acetyl-CoA metabolic process (biological process, GO:0006084)
- ACACA: involved in, ISS

acrosome reaction (biological process, GO:0007340)
- PRND: involved in, ISS
- ACR: involved in, ISS

actin filament organization (biological process, GO:0007015)
- CFL1: involved in, ISS

actin polymerization or depolymerization (biological process, GO:0008154)
- GHRL: involved in, ISS

activation of adenylate cyclase activity (biological process, GO:0007190)
- ACR: involved in, ISS

activation of protein kinase B activity (biological process, GO:0032148)
- MT3: involved in, ISS
- FGF1: involved in, ISS

activation of protein kinase C activity (biological process, GO:1990051)
- LEP: involved in, ISS

activin receptor signaling pathway (biological process, GO:0032924)
- INHBB: involved in, ISS
- INHBA: involved in, ISS

acute-phase response (biological process, GO:0006953)
- AHSG (Alpha-2-HS-glycoprotein): involved in, ISS

adaptive thermogenesis (biological process, GO:1990845)
- UCP1: involved in, ISS

adenylate cyclase-activating G protein-coupled receptor signaling pathway (biological process, GO:0007189)
- CRHR1: involved in, ISS
- VIP: involved in, ISS
- TSHR: involved in, ISS
- SCT: involved in, ISS
- ADCYAP1: involved in, IDA PMID:9603988
- PF4: involved in, ISS

adenylate cyclase-activating adrenergic receptor signaling pathway (biological process, GO:0071880)
- ADRB1: involved in, ISS
- ADRB3: involved in, ISS

adenylate cyclase-inhibiting G protein-coupled receptor signaling pathway (biological process, GO:0007193)
- ADORA3: involved in, ISS
- LPAR1: involved in, ISS
- CXCR4: involved in, ISS
- OXTR: involved in, ISS
- ADRB3: involved in, ISS

adenylate cyclase-modulating G protein-coupled receptor signaling pathway (biological process, GO:0007188)
- ADCYAP1: involved in, ISS

adult feeding behavior (biological process, GO:0008343)
- LEP: involved in, ISS
- NPY: involved in, ISS

ammonium transmembrane transport (biological process, GO:0072488)
- AQP1: involved in, ISS

amylin receptor signaling pathway (biological process, GO:0097647)
- IAPP: involved in, ISS

angiotensin-activated signaling pathway (biological process, GO:0038166)
- CA2: involved in, ISS

antibacterial humoral response (biological process, GO:0019731)
- SLPI: involved in, ISS

antibacterial innate immune response (biological process, GO:0140367)
- P49928 (Cathelin-related peptide SC5): involved in, IMP PMID:16326712
- P49929 (Cathelin-related peptide SC5): involved in, IMP PMID:16326712

antibiotic metabolic process (biological process, GO:0016999)
- DPEP1: involved in, ISS

antigen processing and presentation of peptide antigen (biological process, GO:0048002)
- CTSL: involved in, ISS

aortic valve morphogenesis (biological process, GO:0003180)
- TGFB1: involved in, ISS PMID:26634652

ascorbate homeostasis (biological process, GO:0140576)
- CYB561: involved in, ISS

behavioral response to ethanol (biological process, GO:0048149)
- CRHBP: involved in, ISS

bicarbonate transport (biological process, GO:0015701)
- CFTR: involved in, ISS

biosynthetic process (biological process, GO:0009058)
- PRL: involved in, ISS

blastocyst formation (biological process, GO:0001825)
- PRL: involved in, ISS

blood coagulation (biological process, GO:0007596)
- F9: involved in, ISS

bone growth (biological process, GO:0098868)
- LEP: involved in, ISS

bone morphogenesis (biological process, GO:0060349)
- TFAP2A: involved in, ISS

bone resorption (biological process, GO:0045453)
- IL7: involved in, ISS

brain morphogenesis (biological process, GO:0048854)
- pax2: involved in, ISS

branch elongation involved in ureteric bud branching (biological process, GO:0060681)
- FGF1: involved in, ISS
